# Opisthorchis Viverrini-Related Cholangiocarcinoma

Organism: Homo sapiens
Source: DisGeNET, all sources
Class: Neoplastic Process

Score below 0.1, mostly text-mined (6):
- BIK (BCL2 interacting killer)
- CDKN2A (cyclin dependent kinase inhibitor 2A)
- CDKN2B (cyclin dependent kinase inhibitor 2B)
- MLH1 (mutL homolog 1)
- TP53 (tumor protein p53)
- PRDM2 (PR/SET domain 2)

UMLS: C1335113
